Gene set: Yaba-like disease virus 142R protein (gene: 142R)
Species: Homo sapiens
Database: Enrichr library Virus-Host PPI P-HIPSTer 2020
Set type: human proteins that interact, or are predicted to interact, with a virus or viral protein
Resource: http://phipster.org/

Genes (127):
TTBK1, STK24, GRK5, STK33, CCND1, TEC, PDPK1, MAP2K3, TRIB3, MAP3K10, CDK4, MAP3K14, SRPK1, LRRK1, TRIM28, EIF4A3, STAT3, BAG3, GRK1, AKT1, CSNK1D, LATS2, CCNB1, ITGA4, CDK2,
TTN, FN1, TNK1, MARCKS, CDKL2, RAD23B, CSNK1G3, LMTK3, BTK, APP, GRB2, RPS6KA4, RPS6KB1, FGFR2, NEK10, PAK4, PFAS, STK4, MAPK3, GSK3B, LATS1, PAK2, PDPK2P, PRKCI, PRKAA1,
PRKCZ, GSK3A, CCNA2, MYLK, CSNK2A1, PHKG2, BRAF, UBC, ERBB3, ULK4, DCLK1, PKN3, ROCK1, EZR, NEK3, EP300, SBK3, MKNK2, STAT1, BARD1, CDK11A, PLS3, CSNK1E, RPS6KA3, ULK2,
VRK2, MMS19, CCNA1, TSSK2, CSNK2A2, RPL27A, EGFR, CSNK2A3, PRKCD, REPS1, CALM1, MACF1, HDAC1, LILRB1, COBL, MAK, IRS4, PRKACA, PRKX, HIPK1, PSKH1, PXN, ARRB2, IRS1, MSN,
ATXN7, PRKCQ, BRCA1, TSSK6, CCNG1, MAST4, SHANK3, RIPK2, PRKY, CDK1, PRKACB, STK25, PTPN7, MAP3K8, SRC, CDK11B, ITK, PRKCA, CSNK1G1, VCP, PKN1, TP53, PNCK, MEF2A, PAK1,
PSKH2, SIRT1
